GO term: club cell differentiation
Species: Homo sapiens
Database: Gene Ontology annotations
Description: The process in which a relatively unspecialized cell acquires specialized features of a club cell. A club cell is an unciliated epithelial cell found in the respiratory and terminal bronchioles.
Identifier: GO:0060486
Synonyms: Clara cell differentiation
Parent terms: is a lung epithelial cell differentiation
Aspect: biological process
Evidence codes: IEA electronic annotation; ISS sequence or structural similarity

Genes annotated directly (2):
- NFIB (nuclear factor I B): involved in, ISS; IEA
- WFDC2 (WAP four-disulfide core domain 2): involved in, ISS
